microRNA set: ripoptosome (GO:0097342)
Species: Mus musculus
Database: miEAA, GO Annotations indirect mature

microRNAs (68):
- mmu-miR-297a-5p
- mmu-miR-1199-5p
- mmu-miR-1895
- mmu-miR-339-5p
- mmu-miR-1b-5p
- mmu-miR-1195
- mmu-miR-466k
- mmu-miR-297b-5p
- mmu-miR-466m-3p
- mmu-miR-290a-5p
- mmu-miR-434-3p
- mmu-miR-3095-5p
- mmu-miR-3097-3p
- mmu-miR-292a-5p
- mmu-miR-381-3p
- mmu-miR-709
- mmu-miR-544-5p
- mmu-miR-3082-5p
- mmu-miR-466h-3p
- mmu-miR-129-5p
- mmu-miR-1198-5p
- mmu-miR-466b-3p
- mmu-miR-717
- mmu-miR-362-5p
- mmu-miR-495-3p
- mmu-miR-665-3p
- mmu-miR-3075-5p
- mmu-miR-466o-3p
- mmu-miR-5135
- mmu-miR-466e-3p
- mmu-miR-466l-5p
- mmu-miR-297c-5p
- mmu-miR-3473d
- mmu-miR-124-3p
- mmu-miR-129-2-3p
- mmu-miR-466p-3p
- mmu-miR-539-5p
- mmu-miR-466a-3p
- mmu-miR-466p-5p
- mmu-miR-674-5p
- mmu-miR-10b-5p
- mmu-miR-3089-5p
- mmu-miR-136-5p
- mmu-miR-1187
- mmu-miR-466c-3p
- mmu-miR-10a-5p
- mmu-miR-511-3p
- mmu-miR-466d-5p
- mmu-miR-129-1-3p
- mmu-miR-297b-3p
- mmu-miR-3079-5p
- mmu-miR-3471
- mmu-miR-466e-5p
- mmu-miR-5119
- mmu-miR-1896
- mmu-miR-876-5p
- mmu-miR-758-3p
- mmu-miR-539-3p
- mmu-miR-155-5p
- mmu-miR-509-5p
- mmu-miR-466a-5p
- mmu-miR-466d-3p
- mmu-miR-134-5p
- mmu-miR-1192
- mmu-miR-466i-5p
- mmu-miR-467g
- mmu-miR-706
- mmu-miR-298-5p
